Gene set: MP:0008577 increased circulating interferon-gamma level
Species: Mus musculus
Database: Enrichr library MGI Mammalian Phenotype 2017
Set type: genes associated with a phenotype

Genes (33):
- Cav1 (caveolin 1, caveolae protein)
- CCL13
- Cd44 (CD44 antigen)
- Dhx58 (DExH-box helicase 58)
- Dusp1 (dual specificity phosphatase 1)
- Foxp3 (forkhead box P3)
- Gnai2 (G protein subunit alpha i2)
- Gpr183 (G protein-coupled receptor 183)
- Igtp (interferon gamma induced GTPase)
- Il10 (interleukin 10)
- Il27ra (interleukin 27 receptor, alpha)
- Irf1 (interferon regulatory factor 1)
- Irgm1 (immunity-related GTPase family M member 1)
- Lgals3bp (lectin, galactoside-binding, soluble, 3 binding protein)
- Lyn (Lyn proto-oncogene, Src family tyrosine kinase)
- Mmp9 (matrix metallopeptidase 9)
- Mst1r (macrophage stimulating 1 receptor (c-met-related tyrosine kinase))
- Mta2 (metastasis-associated gene family, member 2)
- Muc5ac (mucin 5, subtypes A and C, tracheobronchial/gastric)
- Nfil3 (nuclear factor, interleukin 3, regulated)
- Pcsk1 (proprotein convertase subtilisin/kexin type 1)
- Pip4k2c (phosphatidylinositol-5-phosphate 4-kinase, type II, gamma)
- Ptpn6 (protein tyrosine phosphatase, non-receptor type 6)
- Rab27a (RAB27A, member RAS oncogene family)
- Ramp1 (receptor (calcitonin) activity modifying protein 1)
- Samsn1 (SAM domain, SH3 domain and nuclear localization signals, 1)
- Sirt3 (sirtuin 3)
- Socs2 (suppressor of cytokine signaling 2)
- Stat1 (signal transducer and activator of transcription 1)
- Stx11 (syntaxin 11)
- TNFRSF10A
- Trp53 (transformation related protein 53)
- Vav1 (vav guanine nucleotide exchange factor 1)
